microRNA set: locomotion
Species: Homo sapiens
Database: miEAA, miRPathDB GO Biological process mature

microRNAs (74):
- hsa-miR-1-3p
- hsa-miR-101-3p
- hsa-miR-124-3p
- hsa-miR-1255a
- hsa-miR-1255b-5p
- hsa-miR-125a-5p
- hsa-miR-125b-1-3p
- hsa-miR-126-3p
- hsa-miR-128-3p
- hsa-miR-133b
- hsa-miR-135a-5p
- hsa-miR-135b-5p
- hsa-miR-138-5p
- hsa-miR-139-5p
- hsa-miR-140-5p
- hsa-miR-143-3p
- hsa-miR-144-3p
- hsa-miR-145-5p
- hsa-miR-146a-5p
- hsa-miR-1471
- hsa-miR-148a-3p
- hsa-miR-148b-3p
- hsa-miR-153-3p
- hsa-miR-155-3p
- hsa-miR-155-5p
- hsa-miR-181a-5p
- hsa-miR-182-5p
- hsa-miR-184
- hsa-miR-185-5p
- hsa-miR-199a-3p
- hsa-miR-199a-5p
- hsa-miR-199b-5p
- hsa-miR-19a-3p
- hsa-miR-200a-3p
- hsa-miR-200b-3p
- hsa-miR-200c-3p
- hsa-miR-203a-3p
- hsa-miR-204-5p
- hsa-miR-205-5p
- hsa-miR-206
- hsa-miR-21-5p
- hsa-miR-214-3p
- hsa-miR-218-5p
- hsa-miR-22-3p
- hsa-miR-221-3p
- hsa-miR-223-3p
- hsa-miR-27a-3p
- hsa-miR-29a-3p
- hsa-miR-29b-3p
- hsa-miR-29c-3p
- hsa-miR-31-3p
- hsa-miR-31-5p
- hsa-miR-335-5p
- hsa-miR-34a-3p
- hsa-miR-34a-5p
- hsa-miR-34c-5p
- hsa-miR-376c-3p
- hsa-miR-422a
- hsa-miR-429
- hsa-miR-448
- hsa-miR-449a
- hsa-miR-451a
- hsa-miR-452-5p
- hsa-miR-4691-5p
- hsa-miR-497-5p
- hsa-miR-5003-5p
- hsa-miR-574-3p
- hsa-miR-625-3p
- hsa-miR-630
- hsa-miR-663a
- hsa-miR-6740-5p
- hsa-miR-708-5p
- hsa-miR-9-5p
- hsa-miR-96-5p
